Organism: Drosophila melanogaster
Source: Alliance of Genome Resources disease annotations
Evidence codes: IEA electronic annotation

Associated genes (1):
- CG10026 (uncharacterized protein): implicated via orthology, IEA based on TTPA (Hsa), Ttpa (Mmu)

Disease: familial isolated deficiency of vitamin E
A vitamin metabolic disorder characterized by progressive spino-cerebellar ataxia, loss of proprioception, areflexia, and marked deficiency in vitamin E that has material basis in homozygous or compound heterozygous mutation in the TTPA gene on chromosome 8q12.
Identifier: DOID:0090028
Synonyms: ataxia and retinitis pigmentosa with isolated vitamin E deficiency; ataxia with isolated vitamin E deficiency; ataxia with vitamin E deficiency; AVED; familial isolated vitamin E deficiency; Friedreich ataxia phenotype with selective vitamin E deficiency
Parent terms: is a vitamin metabolic disorder; is a autosomal recessive cerebellar ataxia; is a Vitamin E Deficiency
